Organism: Homo sapiens
Source: Enrichr library Rummagene transcription factors
Set type: gene sets mined from supplementary tables of open-access papers
Resource: https://rummagene.com/

Genes (144):
ABCC1, ABHD6, ACACA, ADAP1, ADGRE2, ADGRE5, AGPAT5, ANK3, ANKRD27, APBB2, APP, ARF3, ARHGEF7, ARL13B, ASCC3, ATP5F1B, ATP6V0A1, AZIN1, BARD1, BCL2L13, BZW2, CABIN1, CAMSAP1, CCNI, CDIN1,
CDK12, CDK13, CLK3, COX5A, CSNK1G1, DDAH1, DENND4C, DLG5, DNAJC1, DUSP16, EFR3A, EFTUD2, ELF2, ETFA, EXOC4, EXOC7, EXOSC10, FAM193A, FAM53B, FANCA, FCSK, FNTA, FOXRED1, GARRE1, GART,
GCN1, GDI2, GIGYF2, HBS1L, HECTD1, HSPG2, HUWE1, IFFO2, INO80, INTU, IQGAP1, KANK2, KATNAL1, KDM1B, KDM4B, KHDRBS1, LDLR, LONP2, MAD1L1, MAN2A1, METTL8, MKLN1, MLLT10, MPZL1, NUP54,
PANK2, PCNX1, PDIA3, PGAP3, PHF14, PHRF1, PIK3CB, PPP4R1, PRKAR1B, PRR14L, PRRG1, PRUNE1, PTK2, PUS7, RANBP2, RARS1, RAVER2, RBM34, RBM39, RBM5, RBM6, RHPN2, RHPN2P1, RICTOR, RNF10,
RNF168, RNF41, RNF43, RPAP2, RPL5, RRP12, RTKN, RUVBL2, SAFB, SEC61A1, SHANK2, SMARCC1, SNTB2, SPTAN1, SSH2, ST3GAL3, TACC1, TALDO1, TASP1, TBC1D14, TCF25, TGFBR2, TNPO1, TYW1, TYW1B,
UBAP2, UBE3C, UBR2, UPF2, URB1, USP8, UTP25, UVRAG, VPS36, WDR5, WDR62, WDR83, YEATS2, ZC3H18, ZFAND3, ZFYVE26, ZNF267, ZNF836, ZNF841

Set: PMC10120908-aging-15-204623-s002.xlsx-D-NC1 D-NC2--D1 D2 Different ci-Unnamed 1 DR1
Study: PMC10120908
